# Unblocking Of NMDA Receptors, Glutamate Binding And Activation R-HSA-438066

Organism: Homo sapiens
Source: Enrichr library Reactome 2022
Set type: genes taking part in a curated pathway
Resource: https://reactome.org/download-data

Genes (21):
ACTN2, CALM1, CAMK2A, CAMK2B, CAMK2D, CAMK2G, DLG1, GPRIN1, GRIA1, GRIA2, GRIA3, GRIA4, GRIN2A, GRIN2B, GRIN2C, GRIN2D, LLGL1, LRRC7, MPP2, MPP3, NEFL
